Organism: Rattus norvegicus
Source: Alliance of Genome Resources disease annotations
Evidence codes: IEA electronic annotation; IEP expression pattern; IMP mutant phenotype

Associated genes (86):
- Slc7a5 (solute carrier family 7 member 5): marker via orthology, IEA based on SLC7A5 (Hsa)
- Rpl35a-ps6 (ribosomal protein L35A, pseudogene 6): marker via orthology, IEA based on RPL35A (Hsa)
- Adgrl4 (adhesion G protein-coupled receptor L4): marker via orthology, IEA based on ADGRL4 (Hsa) | marker, IEP PMID:23096411
- Rpl35a-ps8 (ribosomal protein L35A, pseudogene 8): marker via orthology, IEA based on RPL35A (Hsa)
- Pdgfrb (platelet derived growth factor receptor beta): implicated via orthology, IEA based on PDGFRB (Hsa)
- Nfkbia (NFKB inhibitor alpha): implicated via orthology, IEA based on NFKBIA (Hsa)
- Map1lc3a (microtubule-associated protein 1 light chain 3 alpha): implicated via orthology, IEA based on MAP1LC3A (Hsa)
- Pdgfb (platelet derived growth factor subunit B): implicated via orthology, IEA based on PDGFB (Hsa)
- Dmbt1 (deleted in malignant brain tumors 1): implicated via orthology, IEA based on DMBT1 (Hsa)
- Mmp7 (matrix metallopeptidase 7): marker via orthology, IEA based on MMP7 (Hsa)
- Pik3cd (phosphatidylinositol-4,5-bisphosphate 3-kinase, catalytic subunit delta): marker via orthology, IEA based on PIK3CD (Hsa)
- Ezh2 (enhancer of zeste 2 polycomb repressive complex 2 subunit): implicated via orthology, IEA based on EZH2 (Hsa)
- Kcnc2 (potassium voltage-gated channel subfamily C member 2): marker via orthology, IEA based on KCNC2 (Hsa)
- Ndrg4 (NDRG family member 4): marker via orthology, IEA based on NDRG4 (Hsa)
- Map2k2 (mitogen activated protein kinase kinase 2): marker via orthology, IEA based on MAP2K2 (Hsa)
- Adgrb1 (adhesion G protein-coupled receptor B1): marker via orthology, IEA based on ADGRB1 (Hsa)
- Map2k3 (mitogen activated protein kinase kinase 3): marker via orthology, IEA based on MAP2K3 (Hsa)
- Arrb2 (arrestin, beta 2): implicated via orthology, IEA based on ARRB2 (Hsa)
- Actr3 (actin related protein 3): marker via orthology, IEA based on ACTR3 (Hsa)
- Hras (HRas proto-oncogene, GTPase): marker via orthology, IEA based on HRAS (Hsa)
- Lztr1 (leucine zipper like post translational regulator 1): implicated via orthology, IEA based on LZTR1 (Hsa)
- Ctsh (cathepsin H): marker via orthology, IEA based on CTSH (Hsa)
- Cbx8 (chromobox 8): marker via orthology, IEA based on CBX8 (Hsa)
- E2f1 (E2F transcription factor 1): marker via orthology, IEA based on E2F1 (Hsa)
- Cbx6 (chromobox 6): marker via orthology, IEA based on CBX6 (Hsa)
- Aspm (assembly factor for spindle microtubules): marker via orthology, IEA based on ASPM (Hsa)
- Rpl35al3 (ribosomal protein L35A like 3): marker via orthology, IEA based on RPL35A (Hsa)
- Kdr (kinase insert domain receptor): implicated via orthology, IEA based on KDR (Hsa)
- Stat5a (signal transducer and activator of transcription 5A): marker via orthology, IEA based on STAT5A (Hsa)
- Mdm2 (MDM2 proto-oncogene): implicated via orthology, IEA based on MDM2 (Hsa)
- Mmp9 (matrix metallopeptidase 9): marker via orthology, IEA based on MMP9 (Hsa)
- Cdk6 (cyclin-dependent kinase 6): marker via orthology, IEA based on CDK6 (Hsa)
- Rpl35al5 (ribosomal protein L35A like 5): marker via orthology, IEA based on RPL35A (Hsa)
- Tp53 (tumor protein p53): implicated via orthology, IEA based on Trp53 (Mmu)
- Mmp2 (matrix metallopeptidase 2): marker via orthology, IEA based on MMP2 (Hsa)
- Ptgs2 (prostaglandin-endoperoxide synthase 2): marker via orthology, IEA based on PTGS2 (Hsa) | marker, IEP PMID:10229132
- Usp51 (ubiquitin specific peptidase 51): implicated via orthology, IEA based on UBP8 (Sce)
- Egf (epidermal growth factor): implicated via orthology, IEA based on EGF (Hsa)
- L1cam (L1 cell adhesion molecule): marker via orthology, IEA based on L1CAM (Hsa)
- Mir21 (microRNA 21): implicated, IMP PMID:31730913
- Rpl35a (ribosomal protein L35A): marker via orthology, IEA based on RPL35A (Hsa)
- Idh1 (isocitrate dehydrogenase (NADP(+)) 1): implicated via orthology, IEA based on IDH1 (Hsa)
- Ptprb (protein tyrosine phosphatase, receptor type, B): marker via orthology, IEA based on PTPRB (Hsa)
- Usp22 (ubiquitin specific peptidase 22): implicated via orthology, IEA based on UBP8 (Sce)
- Rb1 (RB transcriptional corepressor 1): implicated via orthology, IEA based on RB1 (Hsa)
- Fabp7 (fatty acid binding protein 7): marker via orthology, IEA based on FABP7 (Hsa)
- Cdkn2a (cyclin-dependent kinase inhibitor 2A): implicated via orthology, IEA based on CDKN2A (Hsa)
- Nras (NRAS proto-oncogene, GTPase): implicated via orthology, IEA based on NRAS (Hsa)
- Pole (DNA polymerase epsilon, catalytic subunit): implicated via orthology, IEA based on POL2 (Sce)
- Kras (KRAS proto-oncogene, GTPase): marker via orthology, IEA based on KRAS (Hsa)
- Pgf (placental growth factor): implicated via orthology, IEA based on PGF (Hsa)
- Xrcc1 (X-ray repair cross complementing 1): implicated via orthology, IEA based on XRCC1 (Hsa)
- Cdkn2b (cyclin-dependent kinase inhibitor 2B): implicated via orthology, IEA based on CDKN2A (Hsa)
- Mir31 (microRNA 31): marker via orthology, IEA based on MIR31 (Hsa)
- Pdpn (podoplanin): marker via orthology, IEA based on PDPN (Hsa)
- Rpl35al6 (ribosomal protein L35A like 6): marker via orthology, IEA based on RPL35A (Hsa)
- Heatr1 (HEAT repeat containing 1): marker via orthology, IEA based on HEATR1 (Hsa)
- Akt3 (AKT serine/threonine kinase 3): implicated via orthology, IEA based on AKT3 (Hsa)
- Rpl5 (ribosomal protein L5): implicated via orthology, IEA based on RPL5 (Hsa)
- Flt3lg (Fms related receptor tyrosine kinase 3 ligand): implicated via orthology, IEA based on FLT3LG (Hsa)
- Pik3cb (phosphatidylinositol-4,5-bisphosphate 3-kinase, catalytic subunit beta): implicated via orthology, IEA based on PIK3CB (Hsa) | marker via orthology, IEA based on PIK3CB (Hsa)
- Lbp (lipopolysaccharide binding protein): marker, IEP PMID:31628293 | marker via orthology, IEA based on LBP (Hsa)
- Fxn (frataxin): implicated via orthology, IEA based on FXN (Hsa)
- Atrx (ATRX, chromatin remodeler): marker via orthology, IEA based on ATRX (Hsa)
- Hrasl1 (HRas proto-oncogene, GTPase like 1): marker via orthology, IEA based on HRAS (Hsa)
- Cpe (carboxypeptidase E): marker via orthology, IEA based on CPE (Hsa)
- Rpl35al7 (ribosomal protein L35A like 7): marker via orthology, IEA based on RPL35A (Hsa)
- Mgmt (O-6-methylguanine-DNA methyltransferase): implicated via orthology, IEA based on MGMT (Hsa)
- Enpp1 (ectonucleotide pyrophosphatase/phosphodiesterase 1): marker via orthology, IEA based on ENPP1 (Hsa)
- Chaf1b (chromatin assembly factor 1 subunit B): marker via orthology, IEA based on CHAF1B (Hsa)
- Stat3 (signal transducer and activator of transcription 3): marker via orthology, IEA based on STAT3 (Hsa)
- Serping1 (serpin family G member 1): implicated, IMP PMID:28880870
- Brd7 (bromodomain containing 7): marker via orthology, IEA based on BRD7 (Hsa)
- Cdk4 (cyclin-dependent kinase 4): implicated via orthology, IEA based on CDK4 (Hsa)
- Chi3l1 (chitinase 3 like 1): marker via orthology, IEA based on CHI3L1 (Hsa)
- Tnc (tenascin C): marker via orthology, IEA based on TNC (Hsa)
- Ptgs1 (prostaglandin-endoperoxide synthase 1): marker, IEP PMID:10229132 | marker via orthology, IEA based on PTGS1 (Hsa)
- Becn1 (beclin 1): marker via orthology, IEA based on BECN1 (Hsa)
- Ctsb (cathepsin B): marker via orthology, IEA based on CTSB (Hsa)
- Ptn (pleiotrophin): marker via orthology, IEA based on PTN (Hsa)
- Bag3 (BAG cochaperone 3): implicated, IMP PMID:21561597
- Il16 (interleukin 16): marker, IEP PMID:17221335
- Rpl35al8 (ribosomal protein L35A like 8): marker via orthology, IEA based on RPL35A (Hsa)
- Usp27x (ubiquitin specific peptidase 27, X-linked): implicated via orthology, IEA based on UBP8 (Sce)
- Cbx7 (chromobox 7): marker via orthology, IEA based on CBX7 (Hsa)
- Cpeb1 (cytoplasmic polyadenylation element binding protein 1): implicated, IMP PMID:23360795

Further genes annotated to more specific terms (5):
Ncam1, Eef2, Sufu, Mir139, Lrrc32

Disease: glioblastoma
A malignant astrocytoma characterized by the presence of small areas of necrotizing tissue that is surrounded by anaplastic cells as well as the presence of hyperplastic blood vessels, and that has material basis in abnormally proliferating cells derives from multiple cell types including astrocytes and oligondroctyes.
Identifier: DOID:3068
Synonyms: adult glioblastoma multiforme; GBM; glioblastoma multiforme; glioblastomas; grade IV adult astrocytic tumor; grade IV astrocytoma
Parent terms: is a malignant astrocytoma
Child terms with annotated genes: glioblastoma proneural subtype (1); gliosarcoma (2); brain glioblastoma multiforme (5)
